GO term: hydrolase activity, acting on carbon-nitrogen (but not peptide) bonds, in linear amides
Species: Schizosaccharomyces pombe
Database: Gene Ontology annotations
Description: Catalysis of the hydrolysis of any non-peptide carbon-nitrogen bond in a linear amide.
Identifier: GO:0016811
Parent terms: is a hydrolase activity, acting on carbon-nitrogen (but not peptide) bonds
Child terms with annotated genes: peptide-N4-(N-acetyl-beta-glucosaminyl)asparagine amidase activity (1); N-acetylglucosaminylphosphatidylinositol deacetylase activity (1); amidase activity (9); chitin deacetylase activity (1); glutaminase activity (6); urease activity (1); fatty acid amide hydrolase activity (2); adenosine 5'-monophosphoramidase activity (1); omega-amidase activity (2); protein-N-terminal glutamine amidohydrolase activity (1); histone deacetylase activity, hydrolytic mechanism (3); protein asparagine deamidase activity (1)
Aspect: molecular function
Evidence codes: IBA biological aspect of ancestor; IEA electronic annotation; ISM sequence model

Genes annotated directly (3):
- SPOM_SPAC13C5.04 (amidotransferase): enables, ISM
- SPOM_SPCC965.09 (omega-amidase-like protein): enables, IBA
- SPOM_SPAC869.01 (amidase): enables, ISM

Genes annotated directly: enables, IEA (4):
- nit1 (nitrilase superfamily protein)
- SPOM_SPAC26A3.11 (mitochondrial omega-amidase)
- SPOM_SPAC869.04 (formamidase-like protein)
- SPOM_SPBPB2B2.05 (class I glutamine amidotransferase family protein)

Further genes annotated to more specific terms (22):
SPOM_SPBPB21E7.09, hos2, ure2, SPOM_SPAC186.03, fah1, gta1, clr6, ngl1, ura1, his4, qns1, nta1, SPOM_SPBPB8B6.05C, sno1, SPOM_SPAC977.12, arg5, pnc1, fah2, hnt1, gpi12, clr3, cda1
